Organism: Mus musculus
Source: miEAA, NPInter mature

microRNAs (18):
mmu-miR-1197-3p, mmu-miR-135a-5p, mmu-miR-135b-5p, mmu-miR-188-5p, mmu-miR-3064-5p, mmu-miR-351-5p, mmu-miR-6240, mmu-miR-6361, mmu-miR-6367, mmu-miR-6370, mmu-miR-6394, mmu-miR-6410, mmu-miR-665-3p, mmu-miR-6901-5p, mmu-miR-7061-3p, mmu-miR-7220-3p, mmu-miR-7a-5p, mmu-miR-7b-5p

microRNA set: Mxra8
